Organism: Danio rerio
Source: ZFIN single-gene phenotypes, by affected structure or process
Aspect: zebrafish anatomy

Genes whose perturbation gives this phenotype (21):
- acvrl1 (activin A receptor like type 1): (increased size) acvrl1<y6/y6>; y1Tg ZDB-PUB-020820-13; (increased size) acvrl1<y6/y6>; la116Tg ZDB-PUB-110712-1
- adgra2 (adhesion G protein-coupled receptor A2): (spatial pattern) adgra2<ulb14/ulb14>; s843Tg/s843Tg ZDB-PUB-220602-17; (spatial pattern) s843Tg/s843Tg + MO1-adgra2 ZDB-PUB-220602-17; (Wnt signaling pathway decreased process quality) ia4Tg; s896Tg + MO1-adgra2 ZDB-PUB-150609-10; 11 more
- amot (angiomotin): (dilated) y1Tg + MO1-amot ZDB-PUB-070820-14; (dilated) y1Tg + MO2-amot ZDB-PUB-070820-14
- apoeb (apolipoprotein Eb): (absent) apoeb<sih4/sih4>; y1Tg ZDB-PUB-221029-9
- arhgef7b (Rho guanine nucleotide exchange factor 7b): (fragile) arhgef7b<m292/m292> (IND) ZDB-PUB-070629-9
- bach2a (BACH transcriptional regulator 2a): (angiogenesis decreased process quality) y1Tg + MO1-bach2a ZDB-PUB-200307-2
- cxcl12b (C-X-C motif chemokine ligand 12b): (angiogenic sprout decreased amount) y1Tg + MO3-cxcl12b ZDB-PUB-110426-11
- cxcr4a (C-X-C motif chemokine receptor 4a): (angiogenic sprout mislocalised) y1Tg + MO7-cxcr4a ZDB-PUB-110426-11; (angiogenic sprout decreased amount) y1Tg + MO7-cxcr4a ZDB-PUB-110426-11
- dlg4b (discs large MAGUK scaffold protein 4b): (spatial pattern) s843Tg/s843Tg + CRISPR1-dlg4b ZDB-PUB-220602-17
- dre-mir-221 (microRNA 221): (blood vessel development arrested) la116Tg + MO1-dre-mir-221 ZDB-PUB-120223-3
- flt4 (fms related receptor tyrosine kinase 4): (absent) s843Tg + MO3-flt4 ZDB-PUB-240508-4; (vasculature development decreased occurrence) flt4<um131/um131>; y1Tg ZDB-PUB-160914-3; (absent) flt4<um131/um131>; y1Tg ZDB-PUB-160914-3; 7 more
- hhex (hematopoietically expressed homeobox): (immature) hhex<s721/s721>; y7Tg ZDB-PUB-180715-2; (immature) hhex<s722/s722>; y7Tg ZDB-PUB-180715-2
- magi3b (membrane associated guanylate kinase, WW and PDZ domain containing 3b): (spatial pattern) s843Tg/s843Tg + CRISPR1-magi3b ZDB-PUB-220602-17
- mt2 (metallothionein 2): (anatomical region absent) mt2<mu290/mu290> ZDB-PUB-150723-4; (blood vessel development decreased occurrence) mt2<mu292/mu292>; s843Tg ZDB-PUB-150723-4; (cell migration involved in sprouting angiogenesis decreased occurrence) mt2<mu292/mu292>; s843Tg ZDB-PUB-150723-4; 12 more
- plekhg5a (pleckstrin homology domain containing, family G (with RhoGef domain) member 5a): (dilated) y1Tg + MO4-plekhg5a ZDB-PUB-081001-19; (dilated) y1Tg + MO3-plekhg5a ZDB-PUB-081001-19
- plekhg5b (pleckstrin homology domain containing, family G (with RhoGef domain) member 5b): (dilated) y1Tg + MO2-plekhg5b ZDB-PUB-081001-19; (dilated) y1Tg + MO1-plekhg5b ZDB-PUB-081001-19
- reck (reversion-inducing-cysteine-rich protein with kazal motifs): (absent) reck<y72/y72>; s896Tg ZDB-PUB-151216-18; (absent) reck<y72/y72>; ia4Tg; s896Tg ZDB-PUB-151216-18; (establishment of endothelial blood-brain barrier decreased process quality) reck<y72/y72>; s896Tg ZDB-PUB-151216-18; 6 more
- rnf213a (ring finger protein 213a): (branchiness) rnf213a<zf1061/zf1061>; sd2Tg; zf531Tg ZDB-PUB-200422-31; (branchiness) rnf213a<zf1060/zf1060>; sd2Tg; zf531Tg ZDB-PUB-200422-31
- slc16a2 (solute carrier family 16 member 2): (hypoplastic) AB + MO5-slc16a2 ZDB-PUB-171204-35
- vegfc (vascular endothelial growth factor c): (vasculature development decreased occurrence) vegfc<um18/um18>; y1Tg ZDB-PUB-160914-3; (absent) vegfc<um18/um18>; y1Tg ZDB-PUB-160914-3; (malformed) vegfc<um18/um18>; y1Tg ZDB-PUB-160914-3; 5 more
- vps28 (VPS28 subunit of ESCRT-I): (central artery spatial pattern) vps28<zf3789/zf3789>; s843Tg/s843Tg ZDB-PUB-220326-8; (extracellular exosome decreased amount) vps28<zf3789/zf3789>; s843Tg/s843Tg ZDB-PUB-220326-8; (central artery decreased amount) vps28<zf3789/zf3789>; s843Tg/s843Tg ZDB-PUB-220326-8; 1 more

Phenotype: primordial hindbrain channel
The paired vessels that run along the lateral walls of the hindbrain and drain into the anterior cardinal veins.
Identifier: ZFA:0001052
Synonyms: medial head vein; PHBC
Parent terms: is a vein; part of cranial blood vessel
